# USF3 (upstream transcription factor family member 3)

Organism: Homo sapiens
Source: TransmiR v3, ChIP-seq

Level 1: binding at a predicted promoter (4):
hsa-mir-12136, hsa-mir-629, hsa-mir-7-3, hsa-mir-4485
